MACROH2A1 (Homo sapiens): relations recorded in MSigDB transcription factor motif sets

MACROH2A1 has its expression controlled by DBP; FOXA1; FOXF2; FOXJ1; FOXO4; LEF1; MSX1; PAX4; RUNX1; RUNX2; SREBF1; SRY; TCF3; ZEB1.